# epidermolysis bullosa simplex 1C

Organism: Mus musculus
Source: Alliance of Genome Resources disease annotations
Evidence codes: IEA electronic annotation

An epidermolysis bullosa simplex that is characterized by skin blistering that begins anytime between childhood and adulthood and is usually limited to the hands and feet and that has material basis in heterozygous mutation in the keratin-14 gene (KRT14) on chromosome 17q21.

Associated genes (1):
- Krt14 (keratin 14): implicated via orthology, IEA based on KRT14 (Hsa)

Identifier: DOID:0080510
Synonyms: Acral Form EBS; EBS1C; Epidermolysis Bullosa of Hands and Feet; epidermolysis bullosa simplex 1C, Weber-Cockayne type; epidermolysis bullosa simplex localized type; epidermolysis bullosa simplex Weber-Cockayne type
Parent terms: is a autosomal dominant disease; is a epidermolysis bullosa simplex
